GO term: regulation of establishment of T cell polarity
Species: Mus musculus
Database: Gene Ontology annotations
Description: Any process that modulates the frequency, rate or extent of establishment of T cell polarity.
Identifier: GO:1903903
Synonyms: regulation of establishment of T lymphocyte polarity; regulation of establishment of T-cell polarity; regulation of establishment of T-lymphocyte polarity; regulation of T cell polarization; regulation of T lymphocyte polarization; regulation of T-cell polarization
Parent terms: is a regulation of establishment of cell polarity
Regulates: regulates establishment of T cell polarity
Child terms with annotated genes: negative regulation of establishment of T cell polarity (1); positive regulation of establishment of T cell polarity (4)
Aspect: biological process
Evidence codes: IEA electronic annotation; ISO sequence orthology

Genes annotated directly (1):
- Gsn (gelsolin): involved in, IEA; ISO

Further genes annotated to more specific terms (5):
- Abl1 (Abl proto-oncogene 1, non-receptor tyrosine kinase)
- Abl2 (ABL proto-oncogene 2, non-receptor tyrosine kinase)
- Dock8 (dedicator of cytokinesis 8)
- Flot2 (flotillin 2)
- Ripor2 (RHO family interacting cell polarization regulator 2)
